GO term: aldose reductase (NADPH) activity
Species: Arabidopsis thaliana
Database: Gene Ontology annotations
Description: Catalysis of the reaction: an alditol + NADP+ = an aldose + NADPH + H+.
Identifier: GO:0004032
Synonyms: alditol:NADP+ 1-oxidoreductase activity
Parent terms: is a alcohol dehydrogenase (NADP+) activity
Aspect: molecular function
Evidence codes: IBA biological aspect of ancestor

Genes annotated directly: enables, IBA (9):
- AKR4C10 (NAD(P)-linked oxidoreductase superfamily protein)
- AKR4C11 (NAD(P)-linked oxidoreductase superfamily protein)
- AKR4C8 (NAD(P)-linked oxidoreductase superfamily protein)
- AT1G59960 (NAD(P)-linked oxidoreductase superfamily protein)
- AT2G21250 (NAD(P)-linked oxidoreductase superfamily protein)
- AT2G21260 (NAD(P)-linked oxidoreductase superfamily protein)
- AT5G01670 (NAD(P)-linked oxidoreductase superfamily protein)
- AT5G62420 (NAD(P)-linked oxidoreductase superfamily protein)
- ChlAKR (NAD(P)-linked oxidoreductase superfamily protein)
